# aryl hydrocarbon receptor complex

Organism: Canis lupus familiaris
Source: Gene Ontology annotations
Aspect: cellular component
Evidence codes: IBA biological aspect of ancestor; IEA electronic annotation

A protein complex that acts as an aryl hydrocarbon (Ah) receptor. Cytosolic and nuclear Ah receptor complexes have different subunit composition, but both contain the ligand-binding subunit AhR.

Genes annotated directly (3):
- AHR (aryl hydrocarbon receptor): part of, IBA; IEA
- AHRR (aryl hydrocarbon receptor repressor): part of, IBA; IEA
- AIP (aryl hydrocarbon receptor interacting protein): part of, IEA

Genes annotated directly: part of, IBA (4):
- ARNT (aryl hydrocarbon receptor nuclear translocator)
- BMAL1 (basic helix-loop-helix ARNT like 1)
- BMAL2 (basic helix-loop-helix ARNT like 2)
- CTSK (cathepsin K)

Identifier: GO:0034751
Synonyms: AhR complex; AHRC
Parent terms: is a signaling receptor complex; is a intracellular protein-containing complex
Child terms with annotated genes: nuclear aryl hydrocarbon receptor complex (2)
